Organism: Homo sapiens
Source: ChEA3 tissue library, skin
Content: genes co-expressed with the factor in samples of this tissue

Co-expressed genes (300):
SIAH1, RAB14, CH507-9B2.9, CPEB2, CD9, ZNF273, OTUD1, RAB6A, LDLRAD3, MKRN1, SH3BP2, YTHDC1, CD1A, AC025335.1, CLDN8, RP11-569G9.7, PDCD4, STK24, ARHGEF35, CLCN3, PCMTD1, ZBTB18, RAB3D, TFAP2C, ID4,
SRRM1, PPP1R14C, LRRC1, SLC22A5, CA13, PLEKHF2, GIPC2, KMT2E, NPY1R, ZBTB43, HIPK1, RAB40B, SRSF2, TRA2A, BCL11B, YTHDF2, BTC, TANC1, C11orf71, CD1E, AADACL2, PPP4R3A, GLTP, PPP1R2, RALA,
IQANK1, GPR137B, SLC22A3, CTD-2287O16.1, PROM2, NPTN, GCH1, XK, MTND2P28, PANK1, TNFRSF13C, BPIFC, RAB1A, TMPRSS11GP, GLCCI1, ZC2HC1A, ANKRD46, KLF5, YTHDF1, RP11-35D5.4, USP6, KIF21A, GATM, MAF, LSM14A,
ENDOU, MYB, HAL, POLR2M, TUSC1, CHPT1, TSPAN13, PREPL, AXIN2, CTNNBIP1, CPEB3, TUFT1, CDC37L1, FOXQ1, GJA1, PHYHIPL, RNF149, UBE4B, MYLK4, ZFAND6, FBXW7, LRIG2, CLEC2A, H3-3A, CLPX,
CLINT1, OTUD7A, KIF13A, NAB1, NAP1L2, SLC28A3, CNTD1, CCDC152, OARD1, P2RY1, MAP4K5, SPAG16, SHTN1, GABARAPL2, TRIT1, ETV3, SLC15A1, FAM153B, ZNF548, SLC19A2, MEAF6, SNIP1, MAT2B, MT-ND2, RABL2A,
PCF11, LRATD1, NEBL, FAM153A, SMNDC1, UVSSA, SS18L1, FEM1B, KLRF2, DLG5, ZNF677, PSMD5, H3-3B, DYNC1LI2, CLDN16, TET3, CSTA, PEX11B, RALYL, TPRG1, ACADL, UBE2E2, GRIP1, AFTPH, PLEKHA1,
NDUFA5, MRFAP1L1, MTHFD2L, NHLH2, KDM2B, MANSC1, CCL15-CCL14, GLB1L3, SLC49A4, CMIP, C1orf210, PPM1B, TTC32, FAM135A, MREG, VPS36, PPP6C, KRT77, GRHL2, SLC15A4, CNTNAP3B, TNFRSF19, BCL11A, MTND5P26, MMD,
RERGL, SERPINB13, MTMR11, NCCRP1, RCOR3, CNOT6, LRIT2, PRRC1, HYCC2, SLC25A30, RPL23, SMIM13, MYO6, UBP1, PERP, UNC5CL, AC005251.3, MPP7, ANKRD62P1, NUDT4, TIFA, FAM221A, TMEM168, PCYT1A, ARGLU1,
YTHDC2, PLA2G4D, NMNAT3, NDFIP2, TMEM9B, SRSF8, ARPIN, MAFB, MIR1199, HECA, RUNDC3B, EGLN1, MAL2, AFF1, YPEL2, MBNL2, RIOX2, IL33, BMP7, CLDND1, GAN, ITM2B, GABPB2, N4BP2L1, SULT1E1,
SRGAP2C, OR7E28P, CCL14, RAB10, GAL3ST4, WIF1, MTATP6P26, AQP3, SLC71A2, SMIM14, L3MBTL4, IKZF5, FBXO3, PARD6G, MSL2, EPPK1, KLF11, ZNF706, RP11-504P24.3, LRRC75A, BTBD16, RP11-493E3.1, DLG2, REEP1, NMU,
COIL, P2RY14, ABI1, CTD-2290C23.1, PCDHB4, C5orf46, ELMOD1, RAB11FIP1, MBTD1, ZNF418, PPP3CB, CDC42SE2, ITPRID2, DEFB1, AC005351.1, RAB2B, MOB1B, ANO1, GNAI1, BRWD3, EIF4E, MPZL3, ADTRP, NHSL1, CUL4A,
SIPA1L3, USP32P1, ZNF550, LAPTM4A, RWDD4, KLRA1P, CLIP4, AC002310.17, AL928654.7, RETREG1, GTF2IP1, KLF8, INSYN2A, NIPAL1, SORD, REST, SLC71A3P, FAM76B, RP11-511I11.1, TRAPPC6B, GCA, RMND5A, RP11-203I16.7, TAPT1, SOX6

Transcription factor: TFAP2A (transcription factor AP-2 alpha)
